TMSB4X
Homo sapiens, miEAA, miRTarBase mature

microRNAs (27):
hsa-miR-148a-5p, hsa-miR-6754-3p, hsa-miR-4286, hsa-miR-3124-3p, hsa-miR-217-5p, hsa-miR-548av-3p, hsa-miR-6734-3p, hsa-miR-1-3p, hsa-miR-4714-5p, hsa-miR-29a-5p, hsa-miR-183-5p, hsa-miR-5197-5p, hsa-miR-197-3p, hsa-miR-3613-3p, hsa-miR-412-3p, hsa-miR-3920, hsa-miR-6875-3p, hsa-miR-205-5p, hsa-miR-4778-3p, hsa-miR-6868-3p, hsa-miR-6807-3p, hsa-miR-5584-3p, hsa-miR-3667-3p, hsa-miR-548j-3p, hsa-miR-670-5p,
hsa-miR-6752-3p, hsa-miR-548g-3p
